Organism: Homo sapiens
Source: Enrichr library lncHUB lncRNA Co-Expression
Set type: genes whose expression correlates most with the named gene across public RNA-seq samples
Resource: https://amp.pharm.mssm.edu/lnchub/

Genes (100):
- TG (thyroglobulin)
- MORN2 (MORN repeat containing 2)
- ARHGEF19 (Rho guanine nucleotide exchange factor 19)
- C2orf15 (chromosome 2 open reading frame 15)
- ZMYND12 (zinc finger MYND-type containing 12)
- MARVELD2 (MARVEL domain containing 2)
- NME5 (NME/NM23 family member 5)
- DNAL4 (dynein axonemal light chain 4)
- ANAPC16 (anaphase promoting complex subunit 16)
- PPP1R13B (protein phosphatase 1 regulatory subunit 13B)
- KDF1 (keratinocyte differentiation factor 1)
- NSUN7 (NOP2/Sun RNA methyltransferase family member 7)
- GSTO2 (glutathione S-transferase omega 2)
- C11orf52 (chromosome 11 open reading frame 52)
- IFT57 (intraflagellar transport 57)
- CCDC24 (coiled-coil domain containing 24)
- TMEM50B (transmembrane protein 50B)
- SVIP (small VCP interacting protein)
- NKX2-1 (NK2 homeobox 1)
- ZNF32 (zinc finger protein 32)
- VAMP8 (vesicle associated membrane protein 8)
- WNT9B (Wnt family member 9B)
- C10orf95 (chromosome 10 open reading frame 95)
- RILPL2 (Rab interacting lysosomal protein like 2)
- CDC50B (cell division cycle 50 P4-ATPase accessory subunit B)
- TLE5 (TLE family member 5, transcriptional modulator)
- OSCP1 (organic solute carrier partner 1)
- DNAAF4 (dynein axonemal assembly factor 4)
- MUC15 (mucin 15, cell surface associated)
- TDRP (testis development related protein)
- SLC25A38 (solute carrier family 25 member 38)
- SYTL1 (synaptotagmin like 1)
- SMIM5 (small integral membrane protein 5)
- CNKSR1 (connector enhancer of kinase suppressor of Ras 1)
- INPP5J (inositol polyphosphate-5-phosphatase J)
- NPC2 (NPC intracellular cholesterol transporter 2)
- B9D1 (B9 domain containing 1)
- LRTOMT (leucine rich transmembrane and O-methyltransferase domain containing)
- TXNL1 (thioredoxin like 1)
- MFSD6L (major facilitator superfamily domain containing 6 like)
- TTC12 (tetratricopeptide repeat domain 12)
- DRC11 (dynein regulatory complex subunit 11)
- ISCA2 (iron-sulfur cluster assembly 2)
- IFT22 (intraflagellar transport 22)
- MRPS6 (mitochondrial ribosomal protein S6)
- C16orf46 (chromosome 16 open reading frame 46)
- AK8 (adenylate kinase 8)
- BSPRY (B-box and SPRY domain containing)
- TSHR (thyroid stimulating hormone receptor)
- TMEM243 (transmembrane protein 243)
- TSTD1 (thiosulfate sulfurtransferase like domain containing 1)
- SFTA3 (surfactant associated 3)
- KLHDC9 (kelch domain containing 9)
- FANK1 (fibronectin type III and ankyrin repeat domains 1)
- APLP2 (amyloid beta precursor like protein 2)
- PIERCE2 (piercer of microtubule wall 2)
- CDS1 (CDP-diacylglycerol synthase 1)
- NPNT (nephronectin)
- C10orf143 (chromosome 10 open reading frame 143)
- ATRAID (all-trans retinoic acid induced differentiation factor)
- CBY1 (chibby 1, beta catenin antagonist)
- CAPSL (calcyphosine like)
- CTF1 (cardiotrophin 1)
- PPCS (phosphopantothenoylcysteine synthetase)
- SYTL3 (synaptotagmin like 3)
- FAAH2 (fatty acid amide hydrolase 2)
- SLC25A29 (solute carrier family 25 member 29)
- PRRG2 (proline rich and Gla domain 2)
- RIBC1 (RIB43A domain with coiled-coils 1)
- ILDR1 (immunoglobulin like domain containing receptor 1)
- IFT43 (intraflagellar transport 43)
- CLBA1 (clathrin binding box of aftiphilin containing 1)
- TMCO4 (transmembrane and coiled-coil domains 4)
- DUOX1 (dual oxidase 1)
- SPA17 (sperm autoantigenic protein 17)
- PEF1 (penta-EF-hand domain containing 1)
- TMC4 (transmembrane channel like 4)
- TMEM134 (transmembrane protein 134)
- WDSUB1 (WD repeat, sterile alpha motif and U-box domain containing 1)
- DYNLT2B (dynein light chain Tctex-type 2B)
- SPATA17 (spermatogenesis associated 17)
- PIH1D2 (PIH1 domain containing 2)
- SEMA4A (semaphorin 4A)
- FSCN2 (fascin actin-bundling protein 2, retinal)
- SAT1 (spermidine/spermine N1-acetyltransferase 1)
- FBXW4 (F-box and WD repeat domain containing 4)
- INO80B-WBP1 (INO80B-WBP1 readthrough (NMD candidate))
- ATP5IF1 (ATP synthase inhibitory factor subunit 1)
- SMDT1 (single-pass membrane protein with aspartate rich tail 1)
- PAX8 (paired box 8)
- FAM174B (family with sequence similarity 174 member B)
- WBP1 (WW domain binding protein 1)
- AP1M2 (adaptor related protein complex 1 subunit mu 2)
- DTNB (dystrobrevin beta)
- SYNE4 (spectrin repeat containing nuclear envelope family member 4)
- TRAPPC3 (trafficking protein particle complex subunit 3)
- TSGA10 (testis specific 10)
- ANK3 (ankyrin 3)
- CETN2 (centrin 2)
- PIERCE1 (piercer of microtubule wall 1)

Gene list: ANK3-DT
